extrinsic component of omegasome membrane
Xenopus tropicalis, Gene Ontology annotations

The component of the omegasome membrane consisting of gene products and protein complexes that are loosely bound to one of its surfaces, but not integrated into the hydrophobic region.

Identifier: GO:0097629
Synonyms: extrinsic to omegasome membrane
Parent terms: is a extrinsic component of organelle membrane; part of omegasome membrane
Aspect: cellular component
Evidence codes: IBA biological aspect of ancestor

Genes annotated directly (1):
- atg14 (autophagy related 14): is active in, IBA
